mismatch repair pathway
Homo sapiens, Rat Genome Database Pathway Ontology annotations

The mismatch repair pathway assures the maintenance of normal Watson-Crick base pairing. Bases incorrectly matched during DNA replication are removed and replaced with the correct ones.

Identifier: PW:0000662
Parent terms: is a single-strand DNA repair pathway
Child terms with annotated genes: altered mismatch repair pathway (5)
Evidence codes: IEA electronic annotation; TAS traceable author statement

Genes annotated directly (25):
- EXO1 (exonuclease 1): TAS PMID:18157157; IEA from KEGG
- HMGB1 (high mobility group box 1): TAS PMID:18157157
- LIG1 (DNA ligase 1): TAS PMID:18157157; IEA from KEGG
- MLH1 (mutL homolog 1): TAS PMID:18157157; IEA from KEGG
- MLH3 (mutL homolog 3): TAS PMID:18157157; IEA from KEGG
- MSH2 (mutS homolog 2): TAS PMID:18157157; IEA from KEGG
- MSH3 (mutS homolog 3): TAS PMID:18157157; IEA from KEGG
- MSH6 (mutS homolog 6): TAS PMID:18157157; IEA from KEGG
- PCNA (proliferating cell nuclear antigen): TAS PMID:18157157; IEA from KEGG
- PMS1 (PMS1 homolog 1, mismatch repair system component): TAS PMID:18157157
- PMS2 (PMS1 homolog 2, mismatch repair system component): TAS PMID:18157157; IEA from KEGG
- POLD1 (DNA polymerase delta 1, catalytic subunit): TAS PMID:18157157; IEA from KEGG
- POLD2 (DNA polymerase delta 2, accessory subunit): TAS PMID:18157157; IEA from KEGG
- POLD3 (DNA polymerase delta 3, accessory subunit): TAS PMID:18157157; IEA from KEGG
- POLD4 (DNA polymerase delta 4, accessory subunit): TAS PMID:18157157; IEA from KEGG
- RFC1 (replication factor C subunit 1): TAS PMID:18157157; IEA from KEGG
- RFC2 (replication factor C subunit 2): TAS PMID:18157157; IEA from KEGG
- RFC3 (replication factor C subunit 3): TAS PMID:18157157; IEA from KEGG
- RFC4 (replication factor C subunit 4): TAS PMID:18157157; IEA from KEGG
- RFC5 (replication factor C subunit 5): TAS PMID:18157157; IEA from KEGG
- RPA1 (replication protein A1): TAS PMID:18157157; IEA from KEGG
- RPA2 (replication protein A2): TAS PMID:18157157; IEA from KEGG
- RPA3 (replication protein A3): TAS PMID:18157157; IEA from KEGG
- RPA4 (replication protein A4): TAS PMID:18157157; IEA from KEGG
- SSBP1 (single stranded DNA binding protein 1): IEA from KEGG
